# PMC8494348-pone.0257161.s002.xlsx-D20-NOT Ext ext-NOT ext-Gene Name NR4A2

Organism: Homo sapiens
Source: Enrichr library Rummagene transcription factors
Set type: gene sets mined from supplementary tables of open-access papers
Resource: https://rummagene.com/

Genes (949):
PRKAG3 MYL6B TNFRSF11A ZNF827 RGL2 MCOLN1 NDC80 VANGL2 ADGRG5 MCL1 USP35 CEP55 SLIT1 MRO TRAPPC3L CDH2 MFAP4 NOSTRIN LKAAEAR1 SLC22A3 H4C1 EBPL ACAD8 PLA2G2E DNAH1
C1QTNF6 CFAP126 COL11A2 PROX2 CDK2 IL18 GAD2 GJA1 MCTP2 ABHD1 RPL3L MTMR7 TONSL AGR2 GUCA2A CBX7 EBF4 MMP21 MAPK4 KIF18B IRS2 AP3B2 FAM181A GGH CENPF
PAMR1 ZNF830 TCF7 OTOF AASS APEX1 NET1 ABI3BP ROBO1 SFRP4 PROM1 CDCA2 CEBPG TNFRSF25 KCNS1 BIRC5 IGSF10 LRAT AK3 DDAH2 ENOX1 STAT3 PDLIM3 UMODL1 CXCL6
MLXIPL ZWINT IRGC TEKT3 RNF39 TRIM58 UPK3B ERFE FGF18 KERA TMEM205 NFIL3 GNG11 PLAC8 NCF4 USP44 SEC11C TMEM255A FRS3 LMO2 PTPRZ1 CDK2AP2 SYNE3 CDR2 KIF1A
SYNE4 DHCR7 SRM CASP1 PSPH EMID1 HOXB9 CENPI TEKT5 BRINP2 USP20 OBSL1 PCBP4 BCL6 ANO7 NCALD CTSK EFR3B NRP2 EGF PKNOX1 CCNA1 E2F1 NRXN2 APLP1
LAYN FBXO5 FAS NUP210 SFTPD GFRA1 MBD3 DCDC2B MRPL23 TRIM3 LGALS3BP TICRR OLFML2A ANKRD29 SLC25A10 WNT7A RPP25 PROC KLC3 NACC1 KLF6 SLC4A4 NOTUM SPDEF GPAT2
HSP90B2P CEMIP2 ANLN AARS1 HNRNPA2B1 HYAL2 ZNRF3 CCNB3 PANK1 NEDD4L H4C12 INHBE PTGFR ARHGEF4 HEBP2 PPP1R27 PTK7 LIMD2 MS4A7 HHAT SERPINF1 NTNG1 WNT2 RMND5A BMERB1
HROB EFNB3 CCNE1 FZD2 CDCA8 GPNMB OGN SLC34A2 ZNF22 SGPP2 TMED3 CLEC5A NGFR SYT5 MSANTD3 HOMER2 GALNT7 CDCA3 CCDC167 EPHX2 CLSTN2 GNMT TEAD2 KDELR3 IL13RA1
KIRREL3 LOXHD1 BUB1 NRCAM HMGB3 MAMDC2 CNPPD1 PGR PLD4 MTA2 TTC1 PHLDA1 NAA40 CCNG1 FADS2 ACSM3 REXO2 C4BPA GJC1 FBXL2 DOK6 SLC22A2 SGK2 ARHGEF37 SYT17
TNNT3 TC2N AXIN2 SLC29A2 WIPF3 TAC4 B3GALT5 BIK CHRM3 NIPSNAP1 ADAMTS6 CFTR KIF2C SLC37A2 NXPE4 SMAGP CADM4 FOSL2 CDC25C BSPRY CHTF18 GLUL GMNN MAGT1 KIF26A
SLC9A2 GDF11 GDF10 FJX1 TRANK1 FAM171A1 PPP1R1B TBKBP1 RAD54L COL9A3 FAM234B LONRF1 MTF1 SGMS1 RHBDD3 LCN2 DCST1 C2CD2L CD1D RBP1 CNTFR RHPN1 TP53I13 ASNS SIRAL1
SLC5A4 CREBRF TLCD5 VILL EPDR1 PROM2 TTYH3 MYH7 ECHDC3 RECQL4 RPH3AL GREB1 SERPINB8 RGN DDO WDR86 THBS2 AVPR1A MYH6 SCUBE1 EPHB2 STEAP4 DMC1 ARID5A ACHE
H3C15 VCAN FLACC1 ERCC6L APOE KCTD15 WDR38 ITGA9 CHID1 MEST MMUT USO1 FADS3 ERN1 MMD ENTPD5 JCAD SH3RF1 FOXP1 PLA2G10 SEC23B KNDC1 BPIFC HCAR1 STK33
PACSIN1 CRYBB1 FCGRT H4C16 RNF43 RNF207 FHL2 FBP1 TYROBP H4C11 PSD2 PLA2G2C BICDL1 PLEKHG2 PLEKHS1 PCDH7 MUC3B TAAR1 PPP1R14A SLIT2 HSPA12A PARM1 PRSS53 CYB5A SCNN1G
PINK1 KASH5 MAN2A1 ARRDC4 ELOVL7 FOXM1 KCNQ1 EPN3 PIK3R6 H3C2 CARS1 ZMYM4 BCAM HOXB5 ARHGAP21 RRM2 RASSF2 H4C2 SCN4B DRC9 SLC1A1 SRCIN1 IL25 COL15A1 TROAP
IGDCC3 H3C14 CFAP95 AJUBA AMDHD1 GPR137 RNF144B B4GALNT2 EDNRB PLA2G4A DHTKD1 CKAP2 GPER1 KCNK16 CLSPN GREM2 CYB5R1 DTX1 PDIA6 TPX2 SOX11 HOPX H4C9 SLC43A1 DPYSL3
PLK4 KLHL21 SHISA9 CDKN2A ONECUT1 PI15 MYDGF HMGN1 TRPM4 BASP1 SACK1D ASF1B MRAS FANCD2 FGFRL1 CCPG1 PNLIPRP2 BEND3 GPSM1 DNAJC1 FGF21 TGFBI APOBR MED18 HDAC2
MAOA EFS NCEH1 ERCC6L2 P2RX2 NLGN1 CHRNA5 AEBP1 MLLT3 SELL CCDC33 DNAJC12 IGFBP2 DDX54 NRBP2 TSTD1 TMEM154 CENPM ANXA9 ISLR E2F8 RP1L1 FHIT CSTA FERMT1
ADORA2A CD5L USP7 ATN1 TTK PDGFD SEMA5B TNIP3 C1QTNF7 ATP1B1 IGSF11 H4C15 RACGAP1 TAS2R40 TMPRSS11F CACNB3 FTCD HOXC4 ABHD15 ARL9 TRIM9 MELK PHF21B LTK CDCA5
H4C5 ZNF385A KALRN RABEPK OR6C76 FAM124B CDR2L CHD3 ELL2 COL26A1 HPCAL4 FUT1 CARD14 LRP2 LRRC31 KY GUCY1B1 GLB1L TNFRSF19 H3C13 OTOA RBBP8NL HSD11B2 ALDH1A1 MC1R
RDH10 S100A2 MARCKSL1 DKKL1 SPATC1L SPINDOC GDPD2 NDRG4 DIPK2A ABTB1 TASL EFNA4 NPTX1 MYBPC2 UPB1 IGSF9 PARD6A SYBU CLUH DOCK11 SFTA2 PLEKHD1 MTCL2 ZPLD1 SLC17A8
FBLIM1 GNAI1 NEO1 EPSTI1 CCNO ARHGEF19 MTMR14 E2F2 FAM3D TNNI3 FICD TRPM8 ITGA11 UBE2T MATCAP1 HEPACAM SOX17 MTFP1 COL2A1 PORCN ITM2A CA11 RGS3 OVOL2 SLC7A10
PPP1R16B H4C4 H4C13 CARD19 RASGRP3 SLC36A1 GPR162 CACNG3 TST ECM1 FNDC1 IER2 CLDN2 STMN2 TNS2 RORC DNAI3 KITLG UNC93A RND1 KIF11 SFTPB GNGT1 TTC9 CFAP73
OGFOD3 ADAMTS7 CEP85 NOS1 GPCPD1 OSBPL6 SMYD2 CHRNA3 EXO1 CCDC159 GRK5 MAGEE2 KIRREL2 EPHA7 RAB20 CTHRC1 WDR17 HERPUD1 SEMA3A INHBC MMP23B GPR75 PXMP2 CDK5R1 SATB1
RHOBTB1 CHAF1A ROBO3 NALF2 SLC25A45 SARDH DDIT3 KLHL35 METTL9 PCLAF PATL2 CBLN4 TNNC1 H4C6 PIP CCDC149 MOGS DEPDC1 KIF23 COL3A1 FOXO1 ROBO2 SELENOK SLC3A2 HTRA1
NUF2 COL4A3 GPC1 DTL GTF2I TUFT1 YBX2 CKB NUDCD2 SPON2 CCDC102A GPC3 COL6A3 ATP2B3 GINS2 ADAMTS19 STC1 RGL3 MYO3A TRIP6 PIK3CB LDB3 HSPA5 COL1A1 NUSAP1
GAD1 IL6 EFNA1 ASPM NOTCH2 TNNT1 FADS1 SLC39A4 PSRC1 RTN2 SESN2 ROS1 PTPRM PTPRO CYSRT1 MMP2 SGO1 CLCF1 SERTAD4 APMAP PIK3IP1 COL1A2 LRRC52 AOC1 MUC6
TLE6 GPR160 FGF1 FKBP11 USP43 CAPS2 AURKB CENPN GRB10 MCFD2 VWA3A PIGR MUC3A SFRP1 CREG1 ERRFI1 LTF ST8SIA2 MYBL2 SLC4A3 VWA5B1 RAB6B NETO2 IZUMO1 GLIPR1L2
CLDN10 SCGB1A1 CBX2 GPR161 TOP2A ACKR5 PDK4 GXYLT2 N4BP3 LMNB2 ACP5 SELENOS FDX1 COL16A1 LPL DACH1 SLITRK2 OAF TSLIG3B STARD5 MET CCDC27 CNTNAP2 GABRP DBNDD1
LOX COL11A1 INPP5J ATG4A LDLR ANPEP WNT8B ITM2C TMEM139 NKAIN1 ESR1 DCN KLHL11 SORD GCHFR TRAK2 EDNRA PDZD4 METRN ARFGAP3 CATIP ST6GALNAC3 KIT CCDC15 LMAN1
KIF5C NSD2 SCNN1B TLE2 CYP11A1 FBLN7 ITIH5 GSTK1 SH2B2 DACT2 NKD1 SLC25A5 STRIP2 PRR29 CARD9 HSDL2 ST6GAL2 PBK NPNT ERBB3 APOBEC4 DNAI1 ARRDC2 SEC61A1 ADAMTS8
FREM2 VPREB3 PLK2 FCAMR SLC35F2 DRAM1 TMEM171 SLC16A1 NOTCH3 WDR6 UAP1 DBN1 IL6R PKHD1L1 SHISA2 SHC3 ENC1 OPRL1 PRADC1 SMPDL3B MMP15 WSB1 SUOX CLDND2 MYADML2
ODAD3 TSHZ2 ASPN FKBP9 FAM169A VIL1 DRC12 NCS1 KCNC1 DRC5 CDH24 HDHD2 FOXN4 HYAL1 TNF ADCY8 B4GALNT4 SPATA32 DLG4 FRZB MCM5 BMP7 CAT RFC2 SPATA6L
FBN1 VASH2 EIF2AK3 RPS6KL1 RDM1 SDF2L1 VIPAS39 KIFC1 DHH H4C14 SPCS2 H4C8 HES1 CCNB1 NFASC SLCO4A1 LARGE2 SMIM1 PSEN2 RAPGEF4 WNT5B MID1 CPTP RASSF4 SASS6
ADORA1 ANKLE1 CADM2 MSI1 BUB1B CLEC3B FAM193B UBE2C WDR49 TCF7L1 PNMA2 PPM1J PTPN9 VLDLR ISM2 HSP90B1 POLD4 TUBB SAMD7 HYOU1 DNMT3A SPRY4 MCM3 GLIS2 SLC17A9
CALHM6 HSPG2 GPR62 KLF5 WNT10B ATP6V1C2 SMO KCNJ11 CAPN8 INTS6L SHANK1 GPX3 HJURP XKR8 SLCO5A1 CRABP2 CFI WFDC2 BAG5 ADARB2 IHH PIF1 CELSR2 NDRG1 AP4B1
NANS CCN6 PTCH1 PLA2G3 CX3CR1 RPE65 TMEM59L CUEDC2 MYCN PSD EMC9 RHBG PLA2G5 DNAJC17 ARID5B SLC31A1 ASB13 SCNN1A PIPOX ANO5 LRP8 GALK1 UBXN10 ADGRF3 IYD
FXN DQX1 SLC27A6 ALG5 HAP1 DAGLA CFAP45 CPZ CXCL5 LUM ELAPOR1 H4C3 SLC29A4 PRKCD COL14A1 PATZ1 ITIH1 DIPK1C SRPRA PLA1A HR BCL7A TRABD SLC35D4

Study: PMC8494348
